GO term: protein hexamerization
Species: Drosophila melanogaster
Database: Gene Ontology annotations
Description: The formation of a protein hexamer, a macromolecular structure consisting of six noncovalently associated identical or nonidentical subunits.
Identifier: GO:0034214
Synonyms: protein hexamer assembly; protein hexamer biosynthesis; protein hexamer biosynthetic process; protein hexamer formation
Parent terms: is a protein complex oligomerization
Aspect: biological process
Evidence codes: IEA electronic annotation

Genes annotated directly (1):
- spas (spastin): involved in, IEA
